microRNA set: nitric oxide biosynthetic process (GO:0006809)
Species: Homo sapiens
Database: miEAA, GO Annotations indirect mature

microRNAs (195):
hsa-let-7a-5p, hsa-let-7b-5p, hsa-miR-1-3p, hsa-miR-100-5p, hsa-miR-105-5p, hsa-miR-10b-5p, hsa-miR-1226-3p, hsa-miR-1236-3p, hsa-miR-124-3p, hsa-miR-125a-5p, hsa-miR-125b-5p, hsa-miR-126-3p, hsa-miR-1302, hsa-miR-1304-5p, hsa-miR-133b, hsa-miR-138-5p, hsa-miR-140-3p, hsa-miR-141-3p, hsa-miR-143-3p, hsa-miR-146a-5p, hsa-miR-147a, hsa-miR-148a-5p, hsa-miR-148b-5p, hsa-miR-149-3p, hsa-miR-155-5p,
hsa-miR-16-5p, hsa-miR-181a-2-3p, hsa-miR-1827, hsa-miR-184, hsa-miR-185-3p, hsa-miR-185-5p, hsa-miR-187-5p, hsa-miR-188-5p, hsa-miR-18a-5p, hsa-miR-192-3p, hsa-miR-192-5p, hsa-miR-193b-3p, hsa-miR-196b-5p, hsa-miR-199a-3p, hsa-miR-19a-3p, hsa-miR-200a-3p, hsa-miR-200c-3p, hsa-miR-200c-5p, hsa-miR-204-3p, hsa-miR-206, hsa-miR-208a-5p, hsa-miR-208b-5p, hsa-miR-215-5p, hsa-miR-218-5p, hsa-miR-22-3p,
hsa-miR-221-3p, hsa-miR-24-3p, hsa-miR-26a-5p, hsa-miR-26b-5p, hsa-miR-27a-3p, hsa-miR-27a-5p, hsa-miR-27b-3p, hsa-miR-28-3p, hsa-miR-302a-3p, hsa-miR-302b-3p, hsa-miR-302c-3p, hsa-miR-302d-3p, hsa-miR-30a-3p, hsa-miR-30b-5p, hsa-miR-3148, hsa-miR-3191-5p, hsa-miR-3192-5p, hsa-miR-326, hsa-miR-330-5p, hsa-miR-335-3p, hsa-miR-335-5p, hsa-miR-340-5p, hsa-miR-34a-5p, hsa-miR-34b-3p, hsa-miR-3622a-5p,
hsa-miR-365a-3p, hsa-miR-365b-3p, hsa-miR-3663-5p, hsa-miR-3688-3p, hsa-miR-374b-5p, hsa-miR-375-3p, hsa-miR-378a-3p, hsa-miR-378b, hsa-miR-378c, hsa-miR-378d, hsa-miR-378e, hsa-miR-378f, hsa-miR-378h, hsa-miR-378i, hsa-miR-382-3p, hsa-miR-3911, hsa-miR-3976, hsa-miR-409-3p, hsa-miR-422a, hsa-miR-4269, hsa-miR-4279, hsa-miR-4298, hsa-miR-4314, hsa-miR-4423-5p, hsa-miR-4428,
hsa-miR-4434, hsa-miR-4484, hsa-miR-4516, hsa-miR-451a, hsa-miR-4638-3p, hsa-miR-4646-5p, hsa-miR-4659a-3p, hsa-miR-4659b-3p, hsa-miR-4668-5p, hsa-miR-4689, hsa-miR-4691-5p, hsa-miR-4694-3p, hsa-miR-4699-3p, hsa-miR-4708-5p, hsa-miR-4710, hsa-miR-4742-3p, hsa-miR-4757-3p, hsa-miR-4770, hsa-miR-4781-3p, hsa-miR-4793-5p, hsa-miR-4802-3p, hsa-miR-484, hsa-miR-490-5p, hsa-miR-494-3p, hsa-miR-495-3p,
hsa-miR-496, hsa-miR-5003-3p, hsa-miR-5007-5p, hsa-miR-511-5p, hsa-miR-513a-5p, hsa-miR-513b-3p, hsa-miR-518c-5p, hsa-miR-5196-3p, hsa-miR-542-3p, hsa-miR-543, hsa-miR-544a, hsa-miR-548a-3p, hsa-miR-548an, hsa-miR-548ar-3p, hsa-miR-548az-3p, hsa-miR-548e-3p, hsa-miR-548e-5p, hsa-miR-548f-3p, hsa-miR-5582-3p, hsa-miR-5703, hsa-miR-574-5p, hsa-miR-6071, hsa-miR-6088, hsa-miR-6124, hsa-miR-6131,
hsa-miR-619-5p, hsa-miR-625-3p, hsa-miR-627-3p, hsa-miR-637, hsa-miR-644a, hsa-miR-6501-5p, hsa-miR-6503-3p, hsa-miR-6506-5p, hsa-miR-6509-3p, hsa-miR-654-3p, hsa-miR-6715b-5p, hsa-miR-6738-3p, hsa-miR-6760-3p, hsa-miR-6764-3p, hsa-miR-6765-5p, hsa-miR-6768-3p, hsa-miR-6768-5p, hsa-miR-6782-5p, hsa-miR-6792-3p, hsa-miR-6817-3p, hsa-miR-6824-3p, hsa-miR-6828-3p, hsa-miR-6830-3p, hsa-miR-6847-3p, hsa-miR-6866-3p,
hsa-miR-6867-5p, hsa-miR-6873-3p, hsa-miR-6874-3p, hsa-miR-6875-3p, hsa-miR-6881-3p, hsa-miR-6885-3p, hsa-miR-708-5p, hsa-miR-7110-3p, hsa-miR-744-3p, hsa-miR-744-5p, hsa-miR-767-3p, hsa-miR-7855-5p, hsa-miR-8055, hsa-miR-8485, hsa-miR-877-3p, hsa-miR-92a-3p, hsa-miR-942-3p, hsa-miR-942-5p, hsa-miR-98-5p, hsa-miR-99a-5p
